Organism: Mus musculus
Source: Gene Ontology annotations
Aspect: biological process
Evidence codes: IEA electronic annotation; IMP mutant phenotype; ISO sequence orthology; ISS sequence or structural similarity

Genes annotated directly (2):
- Abcb6 (ATP-binding cassette, sub-family B member 6): involved in, ISS; IEA; ISO
- Abcg2 (ATP binding cassette subfamily G member 2 (Junior blood group)): acts upstream of or within, IMP (has input protoporphyrin) PMID:31555729

Further genes annotated to more specific terms (52):
Mmachc, Hmbs, Amn, Cubn, Cox15, Abcb10, Eif2ak1, Mmab, Rsad1, Hebp1, Ank1, Alas1, Uros, Hmox1, Mmadhc, Blvrb, Alas2, Hpx, Pgrmc1, Hemgn, Slco1b2, Cyp1a2, Slco1a6, Sptb, Cpox,
Urod, Cyp2a5, Fech, Mtrr, Fxn, Ireb2, Alad, Hmox2, Mmaa, Blvra, Cyb5r4, Flvcr1, Atp5if1, Hnf1a, Slc48a1, Ppox, Spta1, Abcc2, Slc11a2, Abcd4, Bdh2, Cox10, Mtr, Cyp1a1, Tmem14c,
Ugt1a1, Snx3

GO term: tetrapyrrole metabolic process
The chemical reactions and pathways involving tetrapyrroles, natural pigments containing four pyrrole rings joined by one-carbon units linking position 2 of one pyrrole ring to position 5 of the next.
Identifier: GO:0033013
Synonyms: tetrapyrrole metabolism
Parent terms: is a metabolic process
Child terms with annotated genes: porphyrin-containing compound metabolic process (45); cobalamin metabolic process (9); tetrapyrrole biosynthetic process (28); tetrapyrrole catabolic process (9)
